microRNA set: PPP1R10
Species: Homo sapiens
Database: miEAA, NPInter mature

microRNAs (44):
- hsa-miR-616-3p
- hsa-miR-143-3p
- hsa-miR-429
- hsa-miR-92a-2-5p
- hsa-miR-875-3p
- hsa-miR-9-3p
- hsa-miR-3174
- hsa-miR-548t-5p
- hsa-miR-2355-5p
- hsa-miR-514b-3p
- hsa-miR-888-3p
- hsa-miR-152-3p
- hsa-miR-148b-3p
- hsa-miR-873-5p
- hsa-miR-194-3p
- hsa-miR-491-3p
- hsa-miR-2115-3p
- hsa-miR-193b-3p
- hsa-miR-877-3p
- hsa-miR-942-5p
- hsa-miR-1245a
- hsa-miR-615-3p
- hsa-miR-4279
- hsa-miR-148a-3p
- hsa-miR-609
- hsa-miR-4291
- hsa-miR-493-3p
- hsa-miR-383-5p
- hsa-miR-580-3p
- hsa-miR-200c-3p
- hsa-miR-324-3p
- hsa-miR-608
- hsa-miR-1233-3p
- hsa-miR-3154
- hsa-miR-4274
- hsa-miR-361-3p
- hsa-miR-4278
- hsa-miR-455-3p
- hsa-miR-513c-5p
- hsa-miR-3144-3p
- hsa-miR-299-3p
- hsa-miR-200b-3p
- hsa-miR-373-3p
- hsa-miR-3180-3p
